Regulator: MRTFB (myocardin related transcription factor B)
Organism: Homo sapiens
Source: RegNetwork

Targets (4):
- SVIL (supervillin)
- MRTFB (myocardin related transcription factor B)
- SRF (serum response factor)
- MRTFA (myocardin related transcription factor A)
